regulation of macrophage activation
Mus musculus, Gene Ontology annotations

Any process that modulates the frequency or rate of macrophage activation.

Identifier: GO:0043030
Synonyms: regulation of macrophage polarization
Parent terms: is a regulation of leukocyte activation
Regulates: regulates macrophage activation
Child terms with annotated genes: negative regulation of macrophage activation (19); positive regulation of macrophage activation (32); regulation of microglial cell activation (18)
Aspect: biological process
Evidence codes: IBA biological aspect of ancestor; IDA direct assay; IEA electronic annotation; IMP mutant phenotype; ISO sequence orthology; ISS sequence or structural similarity

Genes annotated directly (14):
- Pla2g5 (phospholipase A2, group V): acts upstream of or within, IMP PMID:24910243
- Slc7a2 (solute carrier family 7 (cationic amino acid transporter, y+ system), member 2): involved in, IMP PMID:16670299
- Gpr137b (G protein-coupled receptor 137B): involved in, IMP PMID:30595385
- Muc5b (mucin 5, subtype B, tracheobronchial): acts upstream of or within, IMP (occurs in lung; regulates macrophage activation) PMID:24317696
- Mfhas1 (malignant fibrous histiocytoma amplified sequence 1): involved in, ISS; IEA; ISO
- Pla2g10 (phospholipase A2, group X): involved in, IEA; ISO
- Shpk (sedoheptulokinase): involved in, IDA PMID:22682222; IBA
- Rora (RAR-related orphan receptor alpha): acts upstream of or within, IMP (regulates macrophage activation) PMID:1565842
- Snca (synuclein, alpha): acts upstream of or within, IMP (regulates macrophage activation) PMID:17035541
- Cd84 (CD84 antigen): involved in, IDA PMID:20628063
- Pja2 (praja ring finger ubiquitin ligase 2): involved in, IEA; ISO
- Mcub (mitochondrial calcium uniporter dominant negative beta subunit): involved in, IMP PMID:34726954
- Cd200 (CD200 molecule): involved in, IEA
- Myo18a (myosin XVIIIA): involved in, IMP PMID:25965346; ISO

Further genes annotated to more specific terms (52):
Adgrf5, Atm, Bpi, Calhm2, Cd1d1, Cd200l1, Cd200l2, Cebpa, Cst7, Ctsc, Cx3cl1, Fam76b, Grn, Hamp, Havcr2, Hspa4, Hspd1, Il10, Il13, Il1rl1, Il33, Il4, Il4ra, Irgm1, Jund,
Kars1, Kcnn4, Lbp, Ldlr, Lgals9, Lrfn5, Lrrk2, Mmp8, Nr1d1, Nr1h3, Pla2g4a, Raet1b, Sphk1, Stap1, Syt11, Tafa3, Tff2, Thbs1, Tlr4, Tlr6, Tnip2, Trem2, Ttbk1, Ulbp1, Vsig4,
Wnt5a, Zc3h12a
